# Water-Electrolyte Imbalance

Organism: Homo sapiens
Source: Rat Genome Database disease ontology annotations
Evidence codes: ISO sequence orthology

Disturbances in the body's WATER-ELECTROLYTE BALANCE.

Genes annotated directly (1):
- PCP4 (Purkinje cell protein 4): ISO PMID:11003989

Further genes annotated to more specific terms (125):
ABCB6 ADRB2 AFG3L2 AGT AIRE AKAP5 AKR1B1 ALPL AMELX AP1S1 AP2S1 ATP12A ATP6V0A4 AVP AVPR2 BGLAP BRAF CA5A CACNA1A CALCA CALCR CASR CDAN1 CFTR CLCN2
CLCN5 CLCNKB CLDN10 CNNM2 COL4A4 CYP11A1 CYP11B1 CYP11B2 CYP17A1 CYP21A2 CYP24A1 CYP27B1 DMD EGFR EP300 ERCC6 FAM111A FOXG1 FRA10AC1 GALT GATA3 GATA6 GATM GCK GIGYF1
GNA11 GNAS GRHPR GRIN2B GYS2 HAP1 HMBS HPRT1 IFNG IL6 INS INSR IVD KAT6B KCNJ1 KCNJ16 KL LRBA MAGEL2 MT-TF NF1 NNT NOS1 NPPB NPY1R
NR3C1 NUS1 OCRL OXT P2RY2 PCSK1 PCSK1N PDIA3 PIEZO1 PIGK PIK3R1 PKD1 POC1A POMC PRPS1 PTH PTH1R PTHLH PTPN11 REN RHCG RIT1 RYR1 SCN4A SLC12A1
SLC12A3 SLC26A3 SLC34A1 SLC34A3 SLC4A1 SLC5A1 SST TAPT1 TBCE TBX1 TMCO1 TMEM70 TNF TNFRSF11B TNFSF11 TRPM6 TRPM7 TRPV4 TSC1 UTS2 WDR19 XYLT2 YWHAZ ZIC2 ZNF766

Identifier: DOID:9004004
Synonyms: Water-Electrolyte Imbalances
Parent terms: is a disease of metabolism
Child terms with annotated genes: HELIX syndrome (1); hypercalcemia (28); inappropriate ADH syndrome (3); hypokalemia (28); Hyperkalemia (11); Hypernatremia (7); Water Intoxication (2); Hyponatremia (29); Dehydration (18); Hypocalcemia (31)
